Organism: Rattus norvegicus
Source: miEAA, GO Annotations mature

microRNAs (1):
- rno-miR-17-5p

microRNA set: positive regulation of smooth muscle hypertrophy (GO:1905149)
